GO term: proton-transporting two-sector ATPase complex, proton-transporting domain
Species: Homo sapiens
Database: Gene Ontology annotations
Description: A protein complex that forms part of a proton-transporting two-sector ATPase complex and carries out proton transport across a membrane. The proton-transporting domain (F0, V0, or A0) includes integral and peripheral membrane proteins.
Identifier: GO:0033177
Parent terms: is a membrane protein complex; part of proton-transporting two-sector ATPase complex
Child terms with annotated genes: proton-transporting V-type ATPase, V0 domain (12)
Aspect: cellular component
Evidence codes: IEA electronic annotation

Genes annotated directly: part of, IEA (5):
ATP6V0B ATP5MC2 ATP6V0C ATP5MC1 ATP5MC3

Further genes annotated to more specific terms (10):
- ATP6V0A4 (ATPase H+ transporting V0 subunit a4)
- ATP6V0D1 (ATPase H+ transporting V0 subunit d1)
- RNASEK (ribonuclease K)
- ATP6V0A1 (ATPase H+ transporting V0 subunit a1)
- ATP6V0A2 (ATPase H+ transporting V0 subunit a2)
- ATP6V0E1 (ATPase H+ transporting V0 subunit e1)
- TCIRG1 (T cell immune regulator 1, ATPase H+ transporting V0 subunit a3)
- ATP6V0D2 (ATPase H+ transporting V0 subunit d2)
- ATP6AP2 (ATPase H+ transporting accessory protein 2)
- ATP6V0E2 (ATPase H+ transporting V0 subunit e2)
